Gene list: GOBP_MRNA_TRANSPORT
Species: Homo sapiens
Database: MSigDB 2026.2.Hs, GO biological process
Description: mRNA transport
Exact source: GO:0051028

Members (87):
- CETN2 (centrin 2)
- UPF2 (UPF2 regulator of nonsense mediated mRNA decay)
- NXF2 (nuclear RNA export factor 2)
- THOC6 (THO complex subunit 6)
- SLBP (stem-loop histone mRNA binding protein)
- PEG10 (paternally expressed 10)
- QKI (QKI, KH domain containing RNA binding)
- WNK1 (WNK lysine deficient protein kinase 1)
- NUP107 (nucleoporin 107)
- NCBP1 (nuclear cap binding protein subunit 1)
- NXF3 (nuclear RNA export factor 3)
- THOC5 (THO complex subunit 5)
- FXR2 (FMR1 autosomal homolog 2)
- YTHDC1 (YTH N6-methyladenosine RNA binding protein C1)
- PABPN1 (poly(A) binding protein nuclear 1)
- GLE1 (GLE1 RNA export mediator)
- DDX19B (DEAD-box helicase 19B)
- NXF2B (nuclear RNA export factor 2B)
- RBM8A (RNA binding motif protein 8A)
- NUP85 (nucleoporin 85)
- HHEX (hematopoietically expressed homeobox)
- RAE1 (ribonucleic acid export 1)
- NXT1 (nuclear transport factor 2 like export factor 1)
- AGFG1 (ArfGAP with FG repeats 1)
- DDX25 (DEAD-box helicase 25)
- SEM1 (SEM1 26S proteasome subunit)
- THOC2 (THO complex subunit 2)
- THOC3 (THO complex subunit 3)
- NUP133 (nucleoporin 133)
- FYTTD1 (forty-two-three domain containing 1)
- NUP93 (nucleoporin 93)
- NSUN2 (NOP2/Sun RNA methyltransferase 2)
- IWS1 (interacts with SUPT6H, CTD assembly factor 1)
- SRSF3 (serine and arginine rich splicing factor 3)
- TPR (translocated promoter region, nuclear basket protein)
- PCID2 (PCI domain containing 2)
- NCBP2L (nuclear cap binding protein subunit 2 like)
- POLDIP3 (DNA polymerase delta interacting protein 3)
- ERH (ERH mRNA splicing and mitosis factor)
- NXF1 (nuclear RNA export factor 1)
- DDX19A (DEAD-box helicase 19A)
- ZFP36 (ZFP36 zinc finger CCCH-type)
- SMG6 (SMG6 nonsense mediated mRNA decay factor)
- ARC (activity regulated cytoskeleton associated protein)
- MAGOH (mago homolog, exon junction complex subunit)
- CHTOP (chromatin target of PRMT1)
- ALYREF (Aly/REF export factor)
- CETN3 (centrin 3)
- SMG7 (SMG7 nonsense mediated mRNA decay factor)
- NEAT1 (nuclear paraspeckle assembly transcript 1)
- SETD2 (SET domain containing 2, histone lysine methyltransferase)
- MCM3AP (minichromosome maintenance complex component 3 associated protein)
- NXT2 (nuclear transport factor 2 like export factor 2)
- XPO1 (exportin 1)
- CASC3 (CASC3 exon junction complex subunit)
- NUP88 (nucleoporin 88)
- MAGOHB (mago homolog B, exon junction complex subunit)
- THOC1 (THO complex subunit 1)
- ZC3H11B (zinc finger CCCH-type containing 11B)
- RAN (RAN, member RAS oncogene family)
- UPF1 (UPF1 RNA helicase and ATPase)
- FXR1 (FMR1 autosomal homolog 1)
- LUZP4 (leucine zipper protein 4)
- DDX39B (DExD-box helicase 39B)
- NXF5 (nuclear RNA export factor 5)
- NUP214 (nucleoporin 214)
- DDX39A (DExD-box helicase 39A)
- HNRNPA2B1 (heterogeneous nuclear ribonucleoprotein A2/B1)
- ZC3H11D (zinc finger CCCH-type containing 11D)
- EIF4E (eukaryotic translation initiation factor 4E)
- ENY2 (ENY2 transcription and export complex 2 subunit)
- THOC7 (THO complex subunit 7)
- AKAP8L (A-kinase anchoring protein 8 like)
- SMG1 (SMG1 nonsense mediated mRNA decay associated PI3K related kinase)
- NCBP3 (nuclear cap binding subunit 3)
- ZC3H11C (zinc finger CCCH-type containing 11C)
- RBM15B (RNA binding motif protein 15B)
- EIF4A3 (eukaryotic translation initiation factor 4A3)
- NUP160 (nucleoporin 160)
- NCBP2 (nuclear cap binding protein subunit 2)
- ALKBH5 (alkB homolog 5, RNA demethylase)
- SARNP (SAP domain containing ribonucleoprotein)
- ZC3H11A (zinc finger CCCH-type containing 11A)
- FMR1 (fragile X messenger ribonucleoprotein 1)
- ZFP36L1 (ZFP36 like 1 zinc finger CCCH-type)
- KIF5C (kinesin family member 5C)
- SMG5 (SMG5 nonsense mediated mRNA decay factor)
